Ric1-Rgp1 guanyl-nucleotide exchange factor complex
Arabidopsis thaliana, Gene Ontology annotations

A protein complex that acts as a nucleotide exchange factor for the GTPase Ypt6p, and is required for fusion of endosome-derived vesicles with the Golgi.

Identifier: GO:0034066
Parent terms: is a guanyl-nucleotide exchange factor complex; part of Golgi apparatus
Aspect: cellular component
Evidence codes: IBA biological aspect of ancestor; IEA electronic annotation

Genes annotated directly (3):
- AT5G28350 (Quinoprotein amine dehydrogenase, beta chain-like; RIC1-like guanyl-nucleotide exchange factor): part of, IEA; IBA
- AT1G50120 (immunoglobulin): part of, IBA
- AT3G61480 (Quinoprotein amine dehydrogenase, beta chain-like; RIC1-like guanyl-nucleotide exchange factor): part of, IEA; IBA
